Gene list: P30-OHK
Species: Homo sapiens
Database: Harmonizome dataset GDSC Cell Line Gene Expression Profiles
Description: A immortal human blood cell line cell that has the characteristics: Human cell line derived from T cell leukemia. TKG0463(Deposited from Tohoku Univ.). (Cell Line Ontology, CLO_0051011)
Set type: cell line
Association: gene-cell line associations by differential expression of gene across cell lines
Measurement: gene expression by microarray

High expression (295):
ZNF518A DYRK3 HNRNPR KIF20B SAP30 BUB1 BRF1 ZNF184 PHLPP1 HECA KIF11 XPA KIF15 HNRNPU NFIL3 KDM3A NFATC1 PHIP TCERG1 IRAG2 ARHGEF9 E2F8 FRYL ZNF654 DNA2
H1-4 IRAK1BP1 RMND5A ZNF22 RAD51AP1 ERG PRKCE ZNF292 FBXO5 SLC35E3 PPIG STAG2 HMMR RACGAP1 RFWD3 CCNA2 ELF2 CHEK1 NGLY1 NR3C1 CEP152 VRK1 SSBP2 GMNN BUB3
TAF5 CLK3 IGLL1 BUB1B PTGER4 PIKFYVE LEMD3 FLT3 HIPK1 PAICS MEX3C H1-3 PRP4K NR2C1 CLK1 RASL12 LAT2 RFC5 CHEK2 GPR63 LUC7L2 BLNK CTCF GAB1 METTL16
STK38 SYNJ1 PLK4 H1-5 MYB HPS4 PHF3 DARS1 TOP2B TOP2A NOAZFP CCNJ SF3B1 PSMA6 CENPQ ADARB1 CENPE CUTC ATF2 DLGAP5 DHX15 WAPL POLE2 DTL PHACTR1
SATB1 ITGB3BP DCP2 STK39 DDX46 TENM4 RNF111 ORC2 SMARCA5 KIAA0586 SP3 CASP8AP2 FLT1 VPREB1 HOXA7 OXSR1 RSBN1 GOLGA2P5 ARHGAP11A BCLAF1 TOPBP1 STIL ELAVL1 RAD51 MSH5
RPP30 MCM10 DIAPH3 SPAG5 LOC81691 CENPC MDM2 ELF1 JADE3 ZNF84 RMI1 CKMT2 PPM1B CYP2C8 SREK1 MSH6 BLM KCNJ2 POLQ MCM6 GMCL1 KIF22 NUP88 FRMD4B PCDH9
NCAPH THUMPD2 HMGB2 BRCA1 CHST15 KCNK12 CDC7 MCM3 CDC45 EIF2AK3 AMMECR1 HELLS RSRC1 MRE11 ZNF107 RLF RTF1 SMARCC1 OSR2 DR1 PDSS1 LMNB1 ARID4A CENPF ZNF217
HNRNPA2B1 ORC1 NUP160 MAD2L1 BMI1 ORC6 FANCI MED13L ANKZF1 WDHD1 NKTR NCAPG2 PTK2B TPP2 KIR3DL2 UPF2 NUP54 CKAP5 MLLT10 CDC23 WDR48 CXXC1 KIF18A NCAPD2 KIR3DL3
ZNF26 WDR59 TLK1 ARIH2 PPP3R1 TTF2 TCL1A KRAS CYFIP1 ZMYM5 BARD1 HDAC9 PLGLA PLCL2 AURKB KDM5B RCBTB1 VPS13C ZCCHC8 ARID4B TACC3 CDC6 ADNP DLEU2 NUSAP1
PRPF39 CIAO3 HMHB1 DEPDC1 MPPED2 SRSF7 RB1 PRPF38B SRSF11 MARCHF7 ARHGAP6 MPHOSPH9 TARBP1 WWC3 QRICH1 FAM111A CREBZF MTF2 MAPKAPK2 RAPGEF6 YEATS2 ABI1 ILF3 RFC1 R3HDM1
SCAF8 EXOSC10 PTPRK PDS5B VLDLR TRIM13 BACH2 RBBP4 FBXO34 HNRNPM LEF1 CCNT2 ZNF224 PAK2 DEK PSMG2 TBC1D1 BRCA2 POLA1 MCM4 OXCT1 CCND3 SLAMF1 NARF CEP72
MDN1 SMC4 KNTC1 ZNF230 APBB1IP CETN3 TIMELESS RBM12B ARHGAP19 WDR33 ZNF143 MARCHF3 POLR3B ABRAXAS2 SMNDC1 UBR5 SPAG6 WDR41 RIF1 CSTF2T

Low expression (556):
MSRB1, DYNC2LI1, DNAJB2, CLN5, KLHL9, GCA, POR, B9D1, TRIB3, TRPV6, SUSD6, NDFIP1, SH3BP5, SPR, VPS37C, RANBP17, TSPAN32, MAL, MEIS2, PTHLH, CTPS2, CTSV, ATP6V1D, LAPTM4B, SYDE1,
MARCKS, EPS8, FBLN5, PPM1A, VTI1B, ABCB8, PLXNA1, SCRN1, CLIP4, ATP1A2, PRKCH, LMCD1, SSH1, SEPTIN10, G6PC2, CD160, TENT5A, KLF7, ADAM28, EXOSC4, YIF1A, MLF2, FCN2, OSBPL10, DAG1,
SMARCD3, TBC1D9, PLCH2, TXNRD3, SLC35C1, PEX11A, GALNT11, LAT, DNAL4, HOXC11, SMPDL3A, AGK, LMNA, JMJD4, POU4F1, NECTIN2, EIF2B2, ARG2, METTL1, BICC1, PPFIA3, NETO2, KCNH2, HBA2, CEBPD,
TNFRSF12A, DAB2, IL11, COPS7A, ST6GALNAC5, PITX3, LRRC49, ASCL3, SLITRK3, HSPA2, UBXN6, KERA, WWC1, RAB36, WDR25, CLDN18, LY6G5C, LACTB2, ZSWIM1, TNFRSF17, MBOAT7, EEIG1, PIR, SPART, RHD,
RHBDF1, CBR1, SIDT2, PSEN1, PDIA5, IQCH, TGM5, GPR27, RIBC2, THAP10, SLCO2A1, SLC41A3, IL13RA1, RND3, MRPS33, CD2BP2, RGS9, NDUFA8, RIOX2, TPCN1, DHRS12, HCG4B, ITGAM, FKBP9, TK2,
ANO2, TOM1L1, ANGPT1, PLXDC1, PLAA, PODXL2, TBC1D12, ELK3, CRISP2, SLC26A10P, KDR, ARL2BP, FOLR3, GCLC, PRRX1, TNFSF9, PBX1, ACVR2A, RMND5B, RGS20, GUK1, MVD, PAX9, TTC12, MXD4,
LTBP2, SHROOM2, GPR137, GLI2, PLEC, CH25H, TNNC2, NPBWR2, SQLE, WLS, MICAL2, CYP4A11, ENTPD6, S100A3, ASTN1, PSMD5, TMED3, TSEN34, BLCAP, FAM153A, CTSL, ECHDC2, CDC14B, KLF15, ASIC3,
UBE2D4, CHST12, HOXB5, KRT85, GP9, TADA3, TCTA, RPRM, GNPDA1, RPP25, CAP2, ISCU, KLRD1, AKR1C1, RGS4, YAP1, GP6, AVPR1A, SLC22A5, SLC2A8, TYR, STAP1, ITIH1, PRLH, ZBED2,
PTPRD, MT3, TTTY2, LCAT, MDFIC, IFNA2, TMEM9B, TRAPPC3, SAMD4B, ACTL7A, ANKEF1, OGG1, PDGFC, KCNQ1, MYOF, CDR2L, EML1, ZNF286A, MYO1C, FUT1, ICAM4, WDR13, MADCAM1, MN1, ATP5F1E,
CAV3, KRT1, RHOBTB2, PIM1, RASL10A, KRTAP4-7, PORCN, STAT3, PALMD, FGF2, MUC8, ST8SIA1, RRAGA, CYP27A1, ZNF155, LMO1, GPAA1, PYGO1, ORMDL2, LGR4, AREL1, TLR5, LMTK1, UGT1A6, KIAA1614,
ENOSF1, SLC19A3, CEBPB, ST18, DDR1, DNAH9, ETNPPL, ATP6V0A1, KRT35, LAMB3, CDKN2A, HDLBP, DNAI1, SGCD, STC2, IGLC1, RXYLT1, ERCC6, PRRG3, RPP21, GIMAP4, ZBTB7A, PTPRU, S100A7, CYB5R1,
MORC4, SECTM1, GPC6, PLD3, RHOD, ATP13A2, ATP6V0D1, CAPN2, GATA3, SCN3A, TAAR5, CCNE1, IFT74, MEST, SIX1, PNMA3, ADAM8, BAIAP2, FOXN1, DBNDD1, CPZ, KRT9, DDAH1, NPHP1, PIP4K2C,
COL16A1, ADGRF5, GNA15, STOML1, PRR14, HNF1B, PVR, PERP, CAMK2D, PRSS23, ENTPD7, RGS3, NCAN, NDUFC2, ERBB4, CACNA1I, ZBTB43, MLH3, ZNF410, IFT57, GTF2H5, EFHC2, CGA, OR7A17, GABRQ,
CTTN, GSTA4, CUX2, PLEKHF1, SASH1, MAT1A, GULP1, GBP2, CAPN5, PPP2R3A, CRISPLD2, ZFYVE26, CEP290, MRPL24, GPR143, EFHD1, GET3, CSK, SH3GL1, EDNRB, PHLDB1, GNB3, HCG9, CRHBP, SIPA1L1,
PSMB5, PDZRN3, GPR37, AMN, LYST, TMEM106C, CADM1, FZD9, PARM1, KIF3A, GJC2, ACKR1, CNN2, ETV1, CYTH3, KRT84, CLIP1, EDN2, SPON2, GORASP2, ITPKC, OCRL, H2AC6, B3GALT4, CLDN14,
SLC31A1, INPP5A, FABP2, KPTN, PRSS22, WHRN, CFTR, GLB1L, PLPPR4, CTAG2, PRSS3, PGM5, H1-0, MUC13, C1GALT1C1, SRPX, CDK5, CTDSP2, GFRA3, MMP1, TEK, GJA3, TGM3, COL6A3, CHRNA1,
IER3, SLC66A3, ANTXR1, RASA2, DHCR24, LRRC41, SELENOW, TNK1, PLLP, STAT4, EPHA5, IFI44L, FGF20, TFE3, HCN4, MIA, USP32, DOCK6, EVI5, PI15, COL18A1, PLXNB3, H2AC25, GAL, AMBP,
RIGI, GP1BA, KRTAP5-8, PRRG1, TRIB1, NPAS3, PCDHB17P, GRIN2A, H2AJ, CD82, JUND, NELFE, CLIC5, SGSH, ZNF343, SLC31A2, ULK2, TMBIM1, NAALADL1, SLC15A3, JUN, CPNE3, EMP2, INSL3, NCAM2,
BIRC7, PRY, MAGEB4, OR2W1, KATNIP, GPRC5C, ATP5PD, B4GALT5, UNC5C, PI4KB, EPX, H6PD, FKBP4, PINK1, GPATCH4, DLX5, AP3S2, PIGV, P4HA2, IL15, NKX2-5, TNNT2, ABCF3, LILRP2, MEIS3P1,
GSTM3, DOCK5, GYPE, ACE2, OLFML2A, CLDN17, IRF6, ABHD11, CPE, MUC3B, ASIC2, CFAP74, SCHIP1, PPP1R13B, ABCC10, FER1L4, CAVIN3, SARM1, KIAA0408, ATP2B1, MUC4, TUBG2, ABCA4, GALE, CCT8L2,
NUDT11, CBLC, COTL1, MMP3, S100A11, CTSE, TPD52L1, SMPD1, APBB1, REPS2, AMZ2, H2BC12, ADRA1B, CES2, CSF3, HBB, PLIN2, LRP12, SDC4, EPN2, NOS2, TRPM4, CST3, BDKRB2, HSPB8,
PI4K2A, MEA1, AP2S1, TULP2, SLC6A12, GNA11, ZNF132, SGK2, RAB35, FBXO40, CCL18, KLK15, DSTYK, ZNF239, MLANA, NOX5, TACC2, OMG, NOX4, SEMA3C, FSHR, CYP2B6, ENDOG, KCNB2, SLC22A4,
KCNIP1, MATN4, FTH1P5, ZNF532, DDX51, LARP6
